# Olfactory Signaling Pathway

Organism: Homo sapiens
Source: Harmonizome dataset Reactome Pathways 2024
Set type: pathway
Association: protein-pathway associations from curated pathways
Measurement: association by literature curation

Genes (404):
OR6B2, OR3A2, OR2A14, OR51A7, OR6Y1, OR2AG2, OR7G3, OR4E2, OR8B3, OR1L4, OR10D3, OR5D18, OR2H2, OR10Q1, RTP2, OR5L2, OR10A7, OR2F1, OR5B12, OR1E1, OR10T2, OR8B12, OR1M1, OR4S2, OR2AK2,
OR6C65, OR52K1, OR10G2, OR4A5, OR2T6, OR2T3, OR5A2, OR10K2, OR6C4, OR5D14, OR2T35, OR51A2, OR6C1, OR5H15, OR4C3, OR8B4, OR4A15, OR5K1, OR6N1, OR52B2, OR2G6, OR4A16, OR5T2, OR52E1, OR6V1,
GNAL, OR11L1, OR8H2, OR2A7, OR51A4, OR2T1, OR2J3, OR7D2, OR10H2, OR5AU1, OR2M5, OR12D2, OR52W1, OR51D1, OR2T34, OR5D13, OR51B2, OR8B8, OR51L1, OR1L1, OR6C70, OR8U1, OR2T29, OR10A3, OR5M11,
OR6T1, OR2M2, CNGA4, LDB1, OR13H1, OR52A1, OR4D5, OR2AJ1, OR4B1, OR5AS1, OR11H4, OR52I2, OR5B21, OR5H14, OR2A4, OR2V1, OR5F1, OR5H6, OR10G8, OR7G2, OR56A3, EBF1, OR52N5, OR2L2, OR11A1,
OR51S1, OR51I1, OR51G1, OR10W1, OR4E1, OR4S1, OR5AK2, OR6B3, OR8D2, OR2M7, OR52E2, ADCY3, OR4Q3, OR4K14, OR4K15, OR4F6, OR4C5, OR4C46, OR5L1, OR2L5, OR13C5, OR51T1, OR1S1, OR8G1, OR5T3,
OR4Q2, OR5C1, OR1J4, OR56B4, OR2A5, OR4X2, OR6P1, OR10G4, OR1E2, OR5P3, OR10G6, OR4K17, OR7A5, OR8J1, OR10H1, OR56A4, OR5AR1, OR11H2, OR5V1, OR4D9, OR2M4, OR6C6, OR2H1, OR7E24, OR8J3,
OR6X1, OR10X1, OR7G1, OR6B1, OR14A2, OR5T1, OR14A16, OR6K3, OR2B11, OR2Z1, OR5I1, OR9Q2, OR2J2, OR10S1, OR13J1, OR1J1, OR4K13, OR4P4, OR52J3, OR51I2, OR2A12, OR9K2, OR10G7, OR8K5, OR13C4,
OR52R1, OR8B2, OR2AP1, OR1D4, OR2T33, OR5A1, OR5J2, OR2B2, OR4M2, OR4K3, OR1A2, OR6C68, OR52M1, OR4K1, OR6M1, OR4D6, OR52K2, OR5AN1, OR52N2, OR1N1, OR9A2, OR6K6, OR8H3, OR7C2, OR4C16,
OR11H7, OR13D1, OR56A1, OR14C36, OR52N1, OR52D1, GNG13, OR1A1, OR2W1, OR4X1, OR2G3, OR5M1, OR2T27, OR5B3, OR4F15, OR8J2, OR8G5, OR51F2, OR6S1, OR52A5, OR2S2, OR10P1, OR4F17, OR2C1, OR52I1,
OR10AG1, LHX2, OR4C6, OR1G1, OR10A6, OR7D4, OR51V1, CNGB1, OR4D2, OR7A17, ANO2, OR1I1, OR2T12, OR2B6, OR6J1, OR6F1, OR13G1, OR52E8, OR8K3, OR1B1, RTP1, OR1D5, OR9G9, OR2A1, OR51B5,
OR4F5, OR1K1, OR51F1, OR5K3, OR2K2, OR5K4, OR10AD1, OR12D3, OR2W3, OR5K2, OR14K1, OR2I1, OR5AC2, OR56B1, OR8S1, OR8D4, OR2A25, OR4K2, CNGA2, GNB1, OR8D1, OR51B4, OR4D1, OR52H1, OR2D2,
OR5D16, OR4N5, OR5M10, OR10G9, OR10A5, OR5P2, OR1J2, OR56A5, OR4F3, OR5M3, OR51E1, OR13C9, OR6N2, OR6C3, OR8U8, OR10H4, OR2T2, OR10K1, OR10J5, OR52E4, OR5M8, OR4C11, OR8K1, OR4A47, OR10H5,
OR52E6, OR1D2, OR14I1, OR2T8, OR9G4, OR2T11, OR6Q1, OR2G2, OR2L8, OR11H6, OR8H1, OR8I2, OR10V1, OR51B6, OR2Y1, OR13C2, OR1L8, OR10G3, OR52L1, OR13C8, OR1Q1, OR4F21, REEP1, OR4D10, OR6A2,
OR5B2, OR2D3, OR10AC1, OR9A4, OR2AT4, OR7A10, OR2A2, OR1N2, OR10A4, OR1S2, OR10Z1, OR1F1, OR2AE1, OR51M1, OR2B3, OR9Q1, OR6C74, OR7C1, OR9G1, OR13A1, OR4C15, OR3A3, OR4C45, OR2T10, OR51G2,
OR5B17, OR52N4, OR6C2, OR8U3, OR2T7, OR1C1, OR51Q1, OR2J1, OR2L13, OR8U9, OR10H3, OR2M3, OR4N2, OR10C1, OR4D11, OR4C13, OR52B6, OR5AL1, OR6C75, OR10R2, OR5H1, OR2L3, OR4L1, OR4C12, OR13F1,
OR3A1, OR11G2, OR1L3, OR2F2, OR52E5, OR5H2, OR2V2, OR4K5, OR14J1, OR11H1, OR9I1, OR4N4, OR13C3, OR6C76, OR2AG1, OR2C3, OR4M1, OR2T5, OR5AP2, OR5W2, OR51E2, OR10J1, OR10J4, OR1L6, OR2T4,
OR6K2, OR8A1, OR10A2, OR5M9

Link: https://reactome.org/PathwayBrowser/#/R-HSA-381753
